# cysteine-type peptidase activity

Organism: Schizosaccharomyces pombe
Source: Gene Ontology annotations
Aspect: molecular function
Evidence codes: IEA electronic annotation

Catalysis of the hydrolysis of peptide bonds in a polypeptide chain by a mechanism in which the sulfhydryl group of a cysteine residue at the active center acts as a nucleophile.

Genes annotated directly: enables, IEA (5):
nep2, atg4, nep1, ulp1, ulp2

Further genes annotated to more specific terms (26):
- cut1 (separase)
- gaa1 (GPI-anchor transamidase complex subunit Gaa1)
- gpi8 (GPI-anchor transamidase)
- miy1 (cysteine-type deubiquitinase Miy1)
- mug105 (ubiquitin-fold modifier-specific protease)
- otu1 (ubiquitin-specific protease OTU1)
- otu2 (OUT family ubiquitin-specific cysteine protease Otu2)
- pca1 (metacaspase Pca1)
- sgf73 (SAGA complex deubiquitinating submodule subunit Sgf73)
- ubp1 (ubiquitin hydrolase Ubp1)
- ubp10 (ubiquitin C-terminal hydrolase Ubp10)
- ubp11 (ubiquitin hydrolase Ubp11)
- ubp12 (CSN-associated deubiquitinating enzyme Ubp12)
- ubp14 (ubiquitin hydrolase Ubp14)
- ubp15 (ubiquitin hydrolase Ubp15)
- ubp16 (ubiquitin hydrolase Ubp16)
- ubp2 (ubiquitin hydrolase Ubp2)
- ubp3 (ubiquitin hydrolase Ubp3)
- ubp4 (ubiquitin hydrolase Ubp4)
- ubp5 (ubiquitin hydrolase Ubp5)
- ubp6 (ubiquitin hydrolase Ubp6)
- ubp7 (ubiquitin hydrolase Ubp7)
- ubp8 (SAGA complex ubiquitin Ubp8)
- ubp9 (ubiquitin hydrolase Ubp9)
- uch1 (ubiquitin hydrolase Uch1)
- uch2 (ubiquitin hydrolase Uch2)

Identifier: GO:0008234
Parent terms: is a peptidase activity
Child terms with annotated genes: cysteine-type endopeptidase activity (7); cysteine-type deubiquitinase activity (22); deSUMOylase activity (2); cysteine-type exopeptidase activity (1)
